Organism: Homo sapiens
Source: Enrichr library Rare Diseases AutoRIF Gene Lists
Set type: genes associated with a disease
Resource: https://amp.pharm.mssm.edu/geneshot/

Genes (22):
CD2, CD2AP, COIL, CYP1B1, DCT, EGF, GDA, GPR180, LAMB2, MAL, MTM1, MYOC, NPHP1, NPHS1, NPHS2, OPTN, ORAI1, PODXL, POLE, PTH, TGDS, WT1

Gene set: Microcoria congenital
